Relations of Homo sapiens ST6GALNAC5 in MSigDB transcription factor motif sets, through Pathway Commons

ST6GALNAC5 has its expression controlled by CUX1; FOXO4; GTF3A; HNF1A; JUN; LEF1; MEF2A; NF1; SMAD3; SRY; TAL1; TCF12; TCF3; TCF4; VDR; ZNF384.